Pathway: Formyltetrahydroformate biosynthesis
Species: Homo sapiens
Database: PANTHER Pathway, Enrichment Map gene sets
Identifier: P02743

Genes (6):
DHFR, DHFR2, MTHFD1L, MTHFD2, MTR, TYMS
